GO term: oxidoreductase activity, acting on the CH-NH2 group of donors, oxygen as acceptor
Species: Canis lupus familiaris
Database: Gene Ontology annotations
Description: Catalysis of an oxidation-reduction (redox) reaction in which a CH-NH2 group acts as a hydrogen or electron donor and reduces an oxygen molecule.
Identifier: GO:0016641
Parent terms: is a oxidoreductase activity, acting on the CH-NH2 group of donors
Child terms with annotated genes: protein-lysine 6-oxidase activity (7); pyridoxamine phosphate oxidase activity (1); diamine oxidase activity (1); monoamine oxidase activity (11)
Aspect: molecular function
Evidence codes: IEA electronic annotation

Genes annotated directly: enables, IEA (5):
- LOX (lysyl oxidase)
- LOXL1 (lysyl oxidase like 1)
- LOXL2 (lysyl oxidase like 2)
- LOXL3 (lysyl oxidase like 3)
- LOXL4 (lysyl oxidase like 4)

Further genes annotated to more specific terms (14):
- AOC2 (amine oxidase copper containing 2)
- A0A8I3S3Y7
- MAOB (monoamine oxidase B)
- MAOA (monoamine oxidase A)
- RNLS (renalase, FAD dependent amine oxidase)
- A0A8I3MTP2
- DAO (D-amino acid oxidase)
- IL4I1 (interleukin 4 induced 1)
- PNPO (pyridoxamine 5'-phosphate oxidase)
- AOC3 (amine oxidase copper containing 3)
- LOC482436 (L-amino-acid oxidase-like)
- A0A8I3N2E3
- DDO (D-aspartate oxidase)
- CD163 (CD163 molecule)
